# Formation Of beta-catenin:TCF Transactivating Complex R-HSA-201722

Organism: Homo sapiens
Source: Enrichr library Reactome 2022
Set type: genes taking part in a curated pathway
Resource: https://reactome.org/download-data

Genes (60):
H2AJ, AXIN2, H2BC13, H2BC17, H2AZ2, TCF7L1, H2AC20, H2BC15, RUVBL1, H2BC9, H3C7, RBBP5, SMARCA4, TERT, TCF7, H2AC19, H3-3B, H2AX, H2AC7, H2BC26, HDAC1, H2BC12L, H2AC14, H2AB1, H4C15,
MEN1, H2BC14, H2BC3, TLE3, CREBBP, TRRAP, CTNNB1, LEF1, H2BC4, H2BC1, PYGO2, RUNX3, H3-4, TLE1, MYC, CDC73, BCL9, TLE2, H2BC5, H2AC6, TLE4, H2BC21, H2AZ1, TCF7L2, KAT5,
H2BC11, H3C13, ASH2L, EP300, PYGO1, LEO1, H2BC12, KMT2D, H2AC4, BCL9L
